# Inflammatory polyarthritis

Organism: Homo sapiens
Source: DisGeNET, all sources
Class: Disease or Syndrome

Score below 0.1, mostly text-mined (13):
- TNF (tumor necrosis factor)
- CRYGD (crystallin gamma D)
- HLA-DRB1 (major histocompatibility complex, class II, DR beta 1)
- PTPN22 (protein tyrosine phosphatase non-receptor type 22)
- FOXO3 (forkhead box O3)
- MBL2 (mannose binding lectin 2)
- MIF (macrophage migration inhibitory factor)
- CCL21 (C-C motif chemokine ligand 21)
- TNFAIP3 (TNF alpha induced protein 3)
- TRAF1 (TNF receptor associated factor 1)
- PADI4 (peptidyl arginine deiminase 4)
- RBM45 (RNA binding motif protein 45)
- OLIG3 (oligodendrocyte transcription factor 3)

UMLS: C1692871
